Organism: Mus musculus
Source: Alliance of Genome Resources curated wild-type expression
Aspect: anatomical structure

Genes expressed here (26):
- Acta2 (actin alpha 2, smooth muscle, aorta): (TS19, immunohistochemistry) PMID:8905017; (TS17, immunohistochemistry) PMID:8905017
- Acvrl1 (activin A receptor, type II-like 1): (TS27, knock-in reporter) PMID:12970115
- Adamts9 (ADAM metallopeptidase with thrombospondin type 1 motif 9): (TS28, RNA in situ) PMID:15939373
- Cd34 (CD34 antigen): (TS13, immunohistochemistry) PMID:9310481
- Dll4 (delta like canonical Notch ligand 4): (TS14, RNA in situ) PMID:16678147
- Efnb2 (ephrin B2): (TS15, RNA in situ) PMID:11062473; (TS14, RNA in situ) PMID:16678147
- Gata6 (GATA binding protein 6): (TS26, RNA in situ) PMID:9119112
- Gja4 (gap junction protein, alpha 4): (TS21, immunohistochemistry) PMID:10842360; (TS20, immunohistochemistry) PMID:10842360; 1 more
- Gja5 (gap junction protein, alpha 5): (TS25, knock-in reporter) PMID:18816853
- Hey2 (hairy/enhancer-of-split related with YRPW motif 2): (TS14, RNA in situ) PMID:16678147; (TS28, knock-in reporter) PMID:12372254
- Hspg2 (perlecan (heparan sulfate proteoglycan 2)): (TS17, immunohistochemistry) PMID:9337134; (TS21, RNA in situ) PMID:9337134
- Jag1 (jagged 1): (TS14, RNA in situ) PMID:16678147
- Kdr (kinase insert domain protein receptor): (TS14, RNA in situ) PMID:16678147
- Kit (Kit proto-oncogene receptor tyrosine kinase): (TS17, immunohistochemistry) PMID:27227884
- Mir125b-1 (microRNA 125b-1): (TS28, RNA in situ) PMID:21643937
- Mir125b-2 (microRNA 125b-2): (TS28, RNA in situ) PMID:21643937
- Mir199a-1 (microRNA 199a-1): (TS28, RNA in situ) PMID:21643937
- Mir199a-2 (microRNA 199a-2): (TS28, RNA in situ) PMID:21643937
- Notch1 (notch 1): (TS14, RNA in situ) PMID:16678147
- Notch4 (notch 4): (TS14, RNA in situ) PMID:16678147
- Nrp1 (neuropilin 1): (TS14, RNA in situ) PMID:16678147
- Pecam1 (platelet/endothelial cell adhesion molecule 1): (TS14, immunohistochemistry) PMID:16678147; (TS21, immunohistochemistry) PMID:24764452; 1 more
- Ptprm (protein tyrosine phosphatase receptor type M): (TS28, knock-in reporter) PMID:12895029
- Ren1 (renin 1 structural): (TS26, immunohistochemistry) PMID:12163396; (TS25, immunohistochemistry) PMID:12163396; 1 more
- Tagln2 (transgelin 2): (TS28, immunohistochemistry) PMID:12049783
- Vegfa (vascular endothelial growth factor A): (TS14, RNA in situ) PMID:16678147

Further genes annotated to more specific terms (234):
Abcc6, Abhd2, Ace, Actc1, Acvr1, Adamts1, Adamts10, Adamts5, Adamtsl2, Adarb1, Aebp1, Aff1, Ahctf1, Ahnak, Akr1b7, Aldh1a1, Aldh1a2, Angpt2, Apoh, Atoh8, Atp1a1, Bgn, Bmp4, Bmx, Btg2,
Carmn, Cav1, Ccm2, Ccn2, Ccn5, Cd248, Cd44, Cdh5, Chga, Chst15, Cldn5, Clu, Cnn1, Cpm, Crabp1, Crabp2, Crim1, Cspg4, Csrp1, Csrp2, Ctcf, Ctsh, Cxcl12, Dach1, Dact1,
Dact3, Dcn, Depp1, Dhh, Dkk1, Dkk2, Dkk3, Dll1, E2f1, Ece1, Ecscr, Edn1, Edn3, Ednra, Efna1, Egfl7, Ehd2, Eln, Emcn, Eng, Ep300, Epas1, Epha4, Ephb1, Ephb4,
Erg, Esam, Ets1, F3, Fblim1, Fbln1, Fbn1, Fgf14, Fgf17, Fgf8, Fgfr2, Flna, Fmod, Foxc1, Foxc2, Foxf1, Foxo1, Frs2, Fzd2, Fzd4, Fzd6, Gadd45b, Gadd45g, Gap43, Gjc1,
Glmn, Golim4, Hand1, Hand2, Hey1, Heyl, Hhex, Hmx1, Htra1, Icam1, Igfbp5, Il3, Inhba, Isl1, Itga4, Itgav, Itpk1, Kcne1, Kcnj8, Krit1, Krt7, Lgr5, Lmcd1, Lox, Lrig1,
Lrrn1, Ltbp3, Lum, Maob, Mapk1, Mapk3, Mapk7, Mc1r, Mecom, Mfap2, Mgp, Mixl1, Mki67, Mmp17, Mrtfb, Mtus1, Myh11, Myl9, Myocd, Neo1, Neurl3, Nkx3-1, Nos3, Notch2, Notch3,
Npr3, Npy, Nr2f2, Nsun2, Nt5c3, Ntrk2, Ntrk3, Nuak1, Ostf1, Pald1, Pdcd10, Pdgfa, Pdgfra, Pdlim7, Pitpnb, Pitx2, Pkd2, Plac1, Plagl1, Plcg2, Plvap, Plxna2, Popdc1, Postn, Ppp1r3b,
Prdm6, Procr, Prox1, Prrx1, Ptp4a3, Ptprb, Ptprc, Pxdn, Rag1, Rassf9, Rhob, Runx1, Scube2, Sema3c, Set, Slit3, Smarca2, Sost, Sox17, Speg, Spn, Srf, Synpo, Synpo2l, Tacc1,
Tagln, Tardbp, Tbx1, Tek, Tfap2b, Tgfb1, Tgfb1i1, Tgfbi, Th, Thbd, Thsd4, Tie1, Timp2, Tll1, Tmem100, Tnfrsf11b, Tpcn1, Tpcn2, Tpm2, Tubb3, Uchl1, Ufd1, Unc5b, Vasn, Vcan,
Vegfb, Vegfd, Vezf1, Vim, Vwf, Wnk4, Wt1, Zfp87, Zmiz1

Structure: artery
Identifier: EMAPA:35147
Parent terms: is a arterial blood vessel
Child terms with annotated genes: vitelline artery (31); branchial arch artery (67); ophthalmic artery (1); pulmonary artery (80); basilar artery (9); iliac artery (3); maxillary artery (1); mesenteric artery (14); stapedial artery (1); vertebral artery (9); innominate artery (7); intersegmental artery (7); subclavian artery (6); hepatic artery (6); spinal artery (2); bronchial artery (3); carotid artery (54); cerebral artery (2); internal thoracic artery (1); intercostal artery (4); coronary artery (43); renal artery (38); artery endothelium (11); femoral artery (2); artery smooth muscle (19); artery tunica intima (11); artery tunica media (21); intersomitic artery (11); spiral artery (5); uterine artery (1); intralobar artery (1); retinal artery (2)
